# ICD10:E538

Organism: Homo sapiens
Source: DISEASES (Jensen lab), knowledge channel; confidence from 1 to 5

Genes annotated directly (1):
- TCN2 (transcobalamin 2): confidence 5, MedlinePlus
